GO term: cyclin-dependent protein serine/threonine kinase activator activity
Species: Schizosaccharomyces pombe
Database: Gene Ontology annotations
Description: Binds to and increases the activity of a cyclin-dependent protein serine/threonine kinase.
Identifier: GO:0061575
Parent terms: is a cyclin-dependent protein serine/threonine kinase regulator activity; is a protein serine/threonine kinase activator activity
Aspect: molecular function
Evidence codes: EXP inferred from experiment; IBA biological aspect of ancestor; IDA direct assay; IEA electronic annotation; IGI genetic interaction; IMP mutant phenotype

Genes annotated directly (8):
- cig2 (G1/S-specific B-type cyclin Cig2): enables, IDA (has input cdc2; part of positive regulation of G1/S transition of mitotic cell cycle) PMID:8631306; IDA PMID:8657126; IGI with cdc2 (has input cdc2; part of traversing start control point of mitotic cell cycle) PMID:9552380
- pmh1 (transcription factor TFIIK complex ubiquitin-protein ligase E3 subunit, Pmh1): enables, IDA (has input mcs6) PMID:15829570; IEA
- cdc13 (G2/M B-type cyclin Cdc13): enables, IGI with cdc2 (has input cdc2) PMID:2569363; IMP (has input cdc2; part of positive regulation of G2/M transition of mitotic cell cycle) PMID:32084401
- cig1 (G1/S-specific B-type cyclin Cig1): enables, EXP (part of mitotic cell cycle process) PMID:8521500; EXP (happens during mitotic S phase; has input cdc2) PMID:9430640; EXP (happens during mitotic G2 phase; has input cdc2) PMID:9430640
- suc1 (cyclin-dependent protein kinase regulatory subunit Suc1): enables, IDA (has input cdc2) PMID:3322810; IBA
- lsc1 (Lsk1 associated cyclin): enables, IMP (has input lsk1) PMID:17502918; IMP (has input lsk1; part of positive regulation of conjugation with cellular fusion) PMID:20605454; IBA
- pch1 (P-TEFB-associated cyclin T Pch1): enables, EXP (has input cdk9) PMID:12904290; IBA
- mcs2 (transcription factor TFIIH complex cyclin Mcs2): enables, IDA (has input mcs6) PMID:15829570; IDA (has input mcs6) PMID:8557037
